GTL1 (AT1G33240) (part 4 of 4)
Arabidopsis thaliana, AGRIS AtRegNet

DAP-seq targets, PMID 27203113, continued:
AT3G03550, NIP4;2, PPC4, AT4G37550, BCA4, AT5G16680, AT1G31710, NFU5, AT3G05741, AT4G19970, VAMP728, AT3G28530, PR4, AT1G51000, AT3G28695, AT2G39600, AT1G68360, AT1G78095, AT1G67820, AT2G24970, PYL5, ALL1, AT1G49790, CSLA01, MAX2,
AT2G05753, AT4G16451, AT5G03370, CIL, ATA1, AT3G46086, AT2G24310, EXO70H3, MIR390a, AT5G02690, AT5G11840, BST1, AT5G51110, AT5G61345, AT5G53588, CYP5, AT2G21230, WRKY31, AT3G56880, CYP705A13, AT2G35840, SSL1, ECA3, QRT3, AT3G04721,
AT5G24610, AT1G25370, AT1G54020, ZFN2, AT3G43444, AT1G45688, AT1G36490, AT1G20500, EMB1080, AT5G28300, CYCT1;1, AT1G55750, AT4G37530, ARP1, AT3G29580, AT1G06320, SCPL7, AT5G18740, GSTU8, AT5G54830, VHA-A1, AT1G66100, AT1G65295, 4CL1, SHN3,
AT2G24760, AT5G17740, AT1G47370, AT1G55546, AT4G01920, AIRP1, AT1G23050, CYP702A6, ABCA6, AT1G35614, AT4G30100, AT5G44574, AT1G33200, RD28, AT5G66755, AT5G47435, PIRL3, ROP2, AT5G03360, AT3G25725, HCF106, AT1G61300, AT2G16380, FBS1, AT2G07150,
AT3G50570, SHH2, HDA15, AT1G22030, ASD2, YUC1, AT3G19560, AtRZ-1c, AT3G42200, AT3G30750, AT1G48145, MIR416, AT1G42700, AT2G11880, AT3G43430, AT4G09750, AT1G36130, VIN3, AT2G04210, AT1G31090, AT1G31163, AT1G23724, AT2G04580, AT1G35590, LRL1,
AT5G38170, AT5G25960, PEL3, AT5G34820, AT5G38720, AT3G22180, ICL, AT1G36485, AT-HSFA7B, UVR8, AT5G13600, AT5G13380, AT4G13615, AT3G44704, AT2G38160, AT4G06752, AT4G02920, GUT15, AT3G06620, AT3G55650, FUT9, ILL5, ILA, AT5G38710, AT4G13500,
PHT4;3, AT5G43175, EMB3011, AT1G33460, PEX6, AT1G26930, AT2G05950, NAC052, AT5G28052, AT3G48180, LCR11, AT2G04047, HESO1, AT2G14247, AT1G68250, F8H, TPPH, YAB5, AT5G59100, AT2G33620, AT1G61620, AT1G30470, AT2G12780, AT1G09510, HB40,
AT4G01460, AT3G55020, CRP4, PIP1;4, AT3G30700, WPP3, BRL3, ABCC10, AT3G25150, PUP4, AT3G49220, AT1G78020, AT5G42470, AT1G30430, AT3G45710, AT5G28570, AT5G35580, AT3G56770, VFB2, AT3G42794, AT3G22070, CKI1, AT3G12130, OTP51, AT3G16020,
TLP11, AT5G11010, CLE2, TT7, AT4G24175, AT3G52030, AT5G38080, LCR82, BIN2, LRL2, ARD4, UCC2, AT4G07770, NAPRT1, MYC4, AT3G23420, XTH14, AT5G48655, AT1G49220, AT4G04223, emb1129, AT3G29300, AT3G31906, AT3G25485, PIN6,
AT4G04957, AT5G07860, AT5G62760, TRP1, AT4G05080, AT2G42730, AT5G41140, PPC3, AT1G31175, KNAT5, AT1G12423, AT4G31340, AT1G67328, GALK, KNAT1, SOB5, AT2G02590, FZR2, AT5G24313, ABF1, AT5G18460, ARC5, PIRL5, AT3G17845, AT2G11220,
AT2G18240, NF-YB10, AT1G17270, AT4G29600, AT1G66760, AT1G79130, ERD3, AT4G08151, SRFR1, RBCS1A, PROPEP2, AT4G16835, AT1G23700, AT5G44760, PMD2, IDD1, AT3G31312, AT4G39170, AT3G43330, AT4G06701, AT3G32205, EXPA23, AT5G28497, ATG8F, AT3G30230,
AT1G53630, LGT5, WOX11, AT5G37760, AT3G44100, ABCD1, NDC1, ATK3, AT1G19830, AT3G44235, AT5G44290, SWEETIE, ABCB16, FLA16, DYL1, XI-I, DEG12, AT1G11410, AT4G38690, AT3G22270, IRX12, AT2G20920, AAP4, MYB51, TPR6,
AT4G11380, RAP2.7, AT2G30230, AT5G02910, GDH2, AT3G51440, AT5G57370, AT3G26486, AT1G38149, DR4, AT3G58130, AT1G27400, AT1G51980, SPL4, AT2G39410, PFL, AT5G28487, AT4G03811, AMT2, GH9B16, AT5G44250, AT4G33860, MIR169g, AT1G44608, AT3G15870,
MIR157c, AT1G04230, AT3G12835, AT5G34854, AT4G11190, AT2G04770, AT2G07160, HAM2, AT4G18650, AT4G15270, RWA3, RAB6A, AT4G29650, AT4G18030, AT1G03440, AT2G43390, DHNAT2, CYP710A3, NAC6, AT2G01820, NUDT9, IPT7, AT3G07270, AT1G06450, AGP10,
AT4G33810, MYB120, AT3G06310, AT2G03958, REM22, AT1G52300, AT2G27730, AT1G78460, AT2G13410, KMS1, MT2A, WRKY47, BGLU6, AT2G27790, AT3G44850, AT1G50140, HB-2, AT1G69825, AT3G45330, AT3G43830, EXPA1, AT1G03890, SPX4, AUF2, BRCA2B,
UBC4, ACA.l, LCR4, AT5G15050, AT3G31314, AT5G44575, AT3G57990, AT1G58248, AT4G14350, AT2G40230, AT1G21060, AT5G40490, AT5G43035, AT3G19500, ACP5, UTR2, AT4G14805, NF-YC8, AT1G34250, ACP2, IDL5, AT2G07635, LAZ5, AGP3, AT3G15570,
AT5G09876, MAN1, AT1G23780, AT2G04520, PAL3, AT2G03955, PAB2, AT3G32021, MIRO1, ABCB1, MNS3, AT4G02480, MIR867, AT5G15008, AT2G07320, SUVH1, MKK3, PHR1, TLP2, AT4G35130, AT3G42935, AT1G30050, Kin3, OZF1, SUT2,
AT1G30720, CNX2, AT2G01240, AT3G32240, AT1G64540, AT5G23750, AT3G62110, AT5G16010, AT5G60680, AT1G31050, AT1G69252, AT1G47930, RHS6, AT3G16280, AT4G32105, AT2G04360, AT1G52857, AT3G27884, PER4, TRZ3, AT1G54070, AT3G27090, AT5G26620, AT3G08530, AT5G28525,
CPK31, AT4G06650, AT1G52180, AT1G01355, AT3G45200, CDS4, AT1G15740, AT3G43900, AT1G65920, HWI1, AT3G42565, AT5G25920, NTT, EXPA6, UKL3, KU80, AT3G45450, AT5G62720, AT4G30460, EDA9, AT2G21130, AT3G02620, SULTR1;1, MPK19, AT3G16880,
UMAMIT41, AT2G15240, AT1G30640, CAC2, AT3G61898, AT2G20100, AT4G37620, SNL6, AT2G23070, AT3G27895, AT1G72416, AT3G31317, AT5G35160, AT5G56610, AT5G46874, NAC014, AT1G65010, POLGAMMA2, AT3G62570, ARF13, AT2G26110, AT4G20190, ECH2, AT4G22758, PERK8,
RIC10, VPS24.2, AT2G37140, GAMMA-TIP, AT2G20670, AT4G08945, AT1G68820, EXO70D1, ARLA1A, HTA2, TH7, BAT1, AT2G33830, AT1G22700, AT1G43777, SPC98, AT1G36225, AT5G43020, AT1G39190, AT3G29077, NGA3, AT1G27220, ALMT12, GDI, ETC1,
BZIP60, PIP2;5, AT4G39960, AT4G22580, AT5G17795, AT1G70220, AT1G30260, BRXL1, AT1G78310, AT4G36700, AT5G31804, AT1G32570, WRI1, PEL1, AT5G14770, RLP42, NET1A, AT3G28915, AT5G58787, AT5G19840, ACA11, AT2G19140, ANNAT3, AT3G61930, AT2G19230,
AL4, EMB2771, NIA2, AT4G16750, AT5G49060, AT2G24580, AT5G15845, AT2G03291, AT2G40233, AT1G03935, AT4G34790, AT2G17036, AT4G34560, RS2Z33, CDF1, AT3G44785, AT5G61290, AT5G41660, LBD15, AT5G48675, AT4G02110, PERK9, AT4G08076, MEI1, AT1G21010,
SNF4, LPP4, NRP1, AT5G33258, AT3G10880, GATA5, AT5G23110, AT1G32650, AT2G11165, AT5G35240, AT4G36840, AT3G04930, AT2G25150, AT5G22840, AT2G03960, AT1G01500, AT3G01325, LINC2, AT3G60300, AT5G10950, VSR7, AT3G29110, AT1G50732, AT1G35640, SSP,
KLCR2, PHYC, AT2G13510, AT1G30320, FRA8, AT1G48650, UEV1D-4, FAR1, AT3G46610, AT5G52750, AT4G03914, AT1G69981, AT5G57200, PSAD-1, AT3G22845, AT2G05550, IAA1, AT3G32904, AT2G04042, AT2G09862, CSLG2, AT4G05018, AT5G08480, AT2G02440, AT1G21525,
BSL1, CCR1, AT1G34240, AT5G62510, AT4G16200, AT1G60410, AT2G45090, AT2G47280, AT1G10390, TRM19, AT5G09770, SCO1, AT5G50740, AT4G01860, PKL, AT1G72180, UGT84A3, AT3G30122, AT5G65040, AT3G10116, LSM2, AT3G19045, ATXR6, PIR121, AT1G02228,
AT5G54130, AT1G42440, EMB2729, AT3G61670, AT5G63370, AT3G17940, AT2G22805, BS1, AT1G13195, AT1G25300, AT2G07363, AT5G26345, AT4G21216, AT5G39870, AT1G75970, AT3G56250, LON3, GLUR2, AT3G42920, ALF5, AT1G20390, AT5G40680, AT1G06270, AT5G56420, AT5G05420,
AT5G20740, SKU5, AT1G36020, AT1G33870, ALDH7B4, AT1G23149, AT1G62030, CLE5, AT2G41930, AT2G02515, ADAP, AT3G29230, AT1G67645, AT3G22520, CYP71B6, AT4G13760, AT1G44830, MSH1, AT14A, AT5G03330, RALFL30, LURE1.2, CYP89A7, AT5G35860, AT1G11360,
AT3G30834, AT5G39480, AT1G53635, ALY1, AT3G60790, AT5G53840, AT5G27889, AT1G72720, AT4G03827, AT2G20921, SWEET1, AT4G35720, AT5G57130, AT1G20735, AT2G42770, RSL2, TIM50, AT2G03932, ACO2, AT5G52030, AT3G04160, AT3G15300, AT2G25120, AT1G52060, NF-YA10,
AT3G42712, AT1G63200, HMGB5, MIR406, AT4G14290, AT3G59480, NRPB8B, AT4G28400, AT1G30350, AT5G28288, AT5G35340, AT1G05136, AT4G34960, AT4G00750, AT3G29789, BHLH101, MLO14, BTI3, XBAT31, AT2G22180, AT2G37540, AT5G44470, AT5G50000, ERF4, AT5G52890,
AT2G34185, AT3G30778, AT5G24352, AT1G30030, AT3G20820, LAC8, LCR29, MIS12, CYP96A14P, AT5G42140, AT3G45690, AT1G68470, AT1G05450, STP9, AT2G31625, ESE1, AT4G06548, AT2G20110, AT5G54790, LACS1, ARL1, AT2G10537, AT4G33100, CKX3, ACS7,
AT2G07550, AT1G54620, CPL2, CARB, AT2G02550, NSH5, AT3G27680, MCA1, AT1G26410, AT1G71110, AT3G18570, AT3G44262, AT2G43620, AT3G04920, AT1G37080, AT1G31935, LPP3, AT3G44370, AL1, AT2G16050, AT5G12060, OEP16-1, AT3G58290, GRP17, NFU4,
AT2G16040, UGT84A2, GATA27, AT2G35260, AT4G35510, AT4G04495, AT3G17900, AT5G61997, ABCG31, AT2G19870, AT3G14480, AT4G10530, AT2G47150, AT1G69818, ELF9, PFK5, AT4G12900, ICS2, SAG101, AT2G37960, AT2G27240, AT5G47130, CESA6, AT1G31835, AT5G66310,
AT3G07670, AT5G35416, AT3G49640, PAP3, TPPD, AT4G36590, AT2G05120, AT3G16851, AT1G34010, AT4G31430, AT1G10650, AT2G15000, CB5-E, AT4G26460, SBT4.12, AT4G02405, CPC, AT4G22250, AT2G41060, AT4G38860, AT3G02832, AT1G54950, PRP40C, AT4G07693, MIR159a,
RLK, AT5G01090, AT1G54095, AT3G42646, LCR26, AT2G18890, GALS2, AT1G51130, HAM1, AT1G35516, RALFL20, AT4G23680, AT5G47050, AT3G21937, UMAMIT23, AT4G20820, AT5G23970, PRAF1, AT2G14600, AT1G22730, SAH7, PUM8, BRCA1, AT3G02890, SAC3A,
PAA2, AT4G22790, MEE21, AT3G49190, AT2G11235, AT5G12220, AT4G24430, WRKY29, AT4G08593, AT3G21475, AT2G10232, AT1G06135, IQD24, AT5G43260, PD1, AT1G54445, AT2G16990, PHYE, TAR2, AT3G13270, AT3G48840, IAA9, ERD2B, UMAMIT46, AT3G21530,
AT5G63270, AT5G59630, AT2G42080, AT2G42330, RHL2, HMGS, UMAMIT44, AT1G19290, AT3G53940, iqd9, AT3G32036, AT5G44730, ECT7, AT5G56200, RFR1, AT1G33600, AT1G04330, CYCH;1, AT3G63340, SVL4, AT1G61353, AT1G28135, AT5G43065, MIR778, AT3G14600,
AT2G05340, HDG2, AT3G28660, Tic20-IV, AT2G28810, AT2G04750, AT3G05160, AT1G65385, AT3G42190, AT1G56140, AT3G54510, AT3G58200, AT3G03570, AT5G02580, NAKR1, AT5G47730, AT4G19110, AT4G19500, FAF3, AT5G14650, AT5G42235, SWEET9, AT3G46370, EXO70C2, HSC70-1,
HA4, AT5G19250, AT3G48510, AT5G52050, UGT76E1, AT5G20370, AT4G09690, DGK5, ISA1, AT5G33253, ASML2, AT2G15770, ERF1-3, AT3G30715, AT2G16367, RGF5, AT5G37930, BXL2, AT5G16220, MYB14, CYCB1;1, AT2G32280, XTH4, AT5G58540, AT3G09330,
AT3G06770, AT2G25305, CLE21, PDE312, tny, AT5G19257, AT3G17800, GH9C2, AT1G42525, TRM82, BUD2, AT5G02430, ARFB1C, AT1G05280, AT5G40410, MYB66, AT3G44080, AT5G37030, U12, AT5G28523, TET8, AT2G07500, AT3G19200, AT5G40460, AT4G27400,
PTR6, AT3G42550, AT5G53380, CYCD2;1, AT5G45030, BRCC36B, AT3G28410, BAP2, AT2G20350, GLR2, AT2G04150, AT1G55840, AT1G69210, AT3G19055, EIN4, PAO5, AT2G03110, HXK1, AT1G13940, MIR159b, AT5G45905, AT4G07480, AGP27, USP, ATXR5,
RD21A, GPK1, AT4G00070, DIR6, AT1G02575, ELF5, AT1G72620, KLCR1, AT3G16350, AT4G21437, GDI1, AT5G49320, EME1A, AT2G32550, AT3G15650, AT2G20720, NCED5, AT4G38790, AT2G26810, AT3G03626, AT5G38550, AT5G50040, ARI1, AT4G02910, AT4G24480,
AT5G45220, AT5G23027, AT1G79470, AT5G58610, ABCC8, AT5G60250, AT5G37520, BCB, AT1G30240, MAKR1, AT4G31930, AT1G26270, AT1G35612, IDD11, AT4G09150, AT2G20605, AT4G32530, XTH20, AT3G23090, AT4G08406, AT3G28790, AT5G39540, AT5G26850, AT2G37700, AT5G44830,
AT5G42200, AT3G51940, NAC066, AT1G58170, NF-YA8, AT5G24130, AT2G33710, AGL17, AT1G51035, AT5G37560, CBL3, UMAMIT32, AT3G42140, AT2G25530, AT2G21380, AT3G19080, RTE1, AT2G13463, AT2G05580, AT5G45350, AT3G33575, PUP9, AT5G17340, AT4G01020, AT1G60110,
AT1G19600, AT3G59300, NPGR2, MYB21, SEC1A, MYB116, AT5G08075, AT1G68552, AT3G04410, AT3G49310, AT1G54120, AT3G43573, AT4G12580, AT5G45640, AT3G17130, AT5G42210, FEZ, GLTP3, AT5G25930, ZF1, AT2G42990, AT5G14600, CKA3, LHCB2.1, AT5G24890,
LCR25, AT3G22160, AT1G69510, MRLK, ALDH22A1, AT5G42660, EXPA21, AT1G22630, MIR2111b, AT3G29252, BNQ3, EMB1467, AT1G63950, AT5G45670, AT3G25750, AT1G62410, MPK15, AT4G08395, AT2G11852, AT5G47430, PMEPCRA, PDH-E1 BETA, AT2G34360, AT4G20450, AT5G61560,
UBP15, PP5.2, AT4G06535, MYB53, AT1G61420, AT5G14140, AT1G62420, AT2G19220, AT4G15460, AT1G53366, TDX, IAA2, CYP702A1, NRPD1A, AT5G45450, SEC1B, MEKK1, UGT84A1, AT4G22990, AT1G03720, AT3G09470, AT3G06868, AT4G14480, AT3G26511, AT5G15140,
GLE1, SUE4, AT3G48745, AT5G09630, AT4G32390, AT3G43530, AT4G08800, AT5G60580, STOP1, AT4G27450, RTL1, AT1G07820, AT2G04100, AT1G31960, AT2G14206, AT3G27150, AT4G28410, AT1G02380, AT4G19239, UGE2, HAF01, AT5G28970, AT5G06360, AT3G44150, AT5G56865,
AT2G14760, AT1G11940, AT3G62260, TOC64-III, GAE1, AT4G17085, AT4G29590, KDR, AT4G04630, IND, AT2G07365, AT3G48710, PSAE-1, AT2G13274, KCS13, AT2G21850, AT4G08510, AT3G60800, AT3G42970, AT5G38610, AT1G08910, TPR1, AT2G43450, DAD1, AT5G22490,
FLA7, GSTZ1, GLIP2, AT4G34588, AT4G19510, AT1G30814, AT1G67875, AT4G30450, AT2G39300, GDPD6, AT2G22720, AT3G49307, LTI78, CPL1, EXO70H1, AGP5, AT3G01430, AT5G55055, ELP1, BOB1, AT5G35870, AT5G25500, LBD35, AT2G24693, AT2G23780,
CYP79F1, AT2G18162, AT5G32596, AT5G33280, RBP45A, LTA2, AT5G01200, AT2G33690, ArRABA1h, AT5G53487, AT4G23000, cPT5, AT3G33005, AT1G55365, PUB19, ABCG21, DOF4.5, APD2, AT2G13110, AT2G23540, PEI1, ACP3, SWEET14, AT5G10310, AT1G62660,
AT2G13890, AT4G19150, AT4G27100, G2484-1, AT2G42470, MSRB7, AT4G01600, AT3G43550, FMO GS-OX4, AT3G45540, AT3G53630, AT1G78140, AT5G37250, LYK3, AT3G50651, OTLD1, AT5G54460, AT1G69060, MEE45, AT1G04210, AT3G43431, AT1G26450, HSP93-III, RRP41, AT1G32190,
AT3G27416, RBP47B, KCS8, AT2G43120, AT1G22660, MOS14, CIP8, AT3G23840, AT1G56423, AT5G27730, AT2G05801, AT2G29670, AT3G20885, AT3G13210, MEE15, AT3G30510, AT1G70990, AT1G32360, PUB9, AT2G21188, ALATS, DND1, AT5G41685, AT1G29270, AT5G15940,
AT2G04795, DRIP2, AT2G07811, AT2G19740, AT5G42905, AT2G15900, AT1G31040, AT5G13310, AT3G45740, AT5G44060, AT5G35405, AT1G31550, HVA22C, AT2G22790, cPT6, AT5G57123, PYL12, AT2G04300, DRG1, CCT, AT5G33390, CPK25, AT1G29540, AGO10, BIO1,
ZFHD1, DAC, AT1G70750, AT5G20640, AT4G37110, LBD10, TRM25, AT5G11220, AT2G05087, AT5G39850, AT5G02550, AT4G37190, AT3G21670, MOR1, AT3G44780, AT4G13265, AT2G02630, OFP3, AT4G20150, AT1G43120, AT4G24710, AT5G49960, AT5G66860, AT2G20390, AT3G23040,
AT1G07920, AT3G30147, AT3G23171, AT2G15325, TET4, AT1G09195, UBC7, AT4G21360, ACBP1, AT5G27345, AT3G62990, AT4G07380, PERK14, AT1G20530, AT5G07770, AT5G28940, AT3G25630, OCT4, ACA8, RLP38, MRN1, AT5G06540, AT5G67390, PBG1, AT5G34828,
AT1G73580, AT3G25099, AT2G30830, AT1G18660, AT1G70150, AT3G32090, AT3G44940, AT5G17080, UGE1, AT2G33520, AT3G55070, AT3G14981, AT2G46140, AT1G20820, DPMS2, AT1G16930, BGLU16, AT4G04423, AT1G52211, XRN2, AT1G65820, SCL8, AT1G64760, AT5G51800, AT1G06890,
FLA12, AT1G63430, AT5G42930, APRL6, ZFP2, AT1G31530, AT3G30335, AT5G11550, CYCB2;1, RHD3, MYB96, AT2G19920, AT5G64270, AT1G46912, BHLH32, AT3G63240, AT5G36230, PIP, AT1G18720, AT1G16858, AT5G32440, AT1G76140, AT5G10410, AT5G43870, AT1G30760,
AT5G35460, AT3G60680, AT2G21235, AT3G60670, AT4G19570, AT4G15000, AT5G25400, AT2G46735, PHT3;2, AT3G26720, AT1G08592, LUL4, AT3G03290, KCR1, DIR1, AT3G30730, PRP39-2, AT4G08333, AT1G77790, AT1G23560, MAPKKK17, AT1G48422, AT5G28285, AT1G26921, AT5G24430,
AT2G12770, AT2G39000, LCR80, PGM3, AT5G36270, AT5G18760, AT3G28590, AT5G59990, AT3G22100, AT4G07944, AT4G12240, AT2G31240, KCO3, AT1G70420, AT3G46400, AT2G11210, AT5G09755, AT3G16230, AT1G45243, AAR3, AT3G06670, AT1G23960, AT3G07250, AT3G47836, EDA8,
CHX17, AT2G30090, AT1G64235, EMB3144, LECRKA4.2, BLH2, AT3G51140, AT4G05630, ANNAT4, AT5G27340, HSI2, AT1G17150, AT2G32520, AT1G66460, THY-1, NLA, AT5G51470, AT2G20150, AT4G12870, AT5G57400, AT1G29140, AT1G61440, AT3G17350, AT3G56370, CYP721A1,
CYP710A4, AT5G25990, AT5G25410, AT3G19310, AT3G57500, MIR166b, AT4G29390, MBF1C, AT4G08850, GIP2, AT1G15560, AT3G52460, CMT1, CLE42, MYB22, AT1G36570, AT5G45630, AT5G63145, AT4G09300, AT3G55700, AT2G40480, AT3G50925, AT5G52410, ckl10, RLP4,
EULS3, AT5G05120, AT1G62520, AT5G49130, AT4G08485, PRA1.G2, AT2G36810, AT3G04715, AT3G02900, WRKY71, GUS3, EXT3, AT5G43415, SHM4, AT4G06646, SPDS3, OFP10, AT1G19260, AT2G09880, AT4G06600, PERK15, AT1G74630, AT5G01050, GRP2, AT5G57010,
AT1G69650, MIR398b, AT4G35165, AT5G42825, AT3G52500, AT1G22060, AT2G44780, MLS, AT1G65370, AT1G36230, GSTF5, AT5G15110, AT2G12977, ABCG40, AT4G14740, AT2G46000, CYP707A3, AT5G54100, SYP43, PP2-A14, PHS2, ARF20, AT1G33610, KCO2, AS2,
AT3G28412, GH9B11, AT2G15380, WRKY6, AT2G27540, LAX2, SK3, IAA31, AT5G26220, LOX5, AT5G24370, SFR2, KCO6, AT4G32780, CYP71B8, AT1G27580, AT2G03430, HB34, AT4G25170, RRS1, AT2G14910, AT4G23670, HTR12, AT5G13090, AT3G53950,
AT4G29630, AT5G36935, AT4G28290, DAR3, AT2G42960, LTL1, AT1G43310, AT2G37975, AT1G37012, AT4G10050, AT3G43715, RbcX1, AT3G07310, AT1G66920, AT1G24267, AT3G05980, AT3G25610, AT2G27160, AT5G28050, AT5G22080, AT1G69360, AT1G57780, BGAL2, SIP1, AT3G30744,
AT5G33624, AT5G16200, LRX1, AT4G03290, AT2G07280, AT3G23650, AT5G42265, AGL12, AT1G61910, AT5G15120, AT4G29620, AT4G03825, LACS7, UMAMIT36, AT5G59790, AT2G24880, AT4G04105, AT3G42186, ENODL9, AT5G14890, AT3G14075, AT4G22020, NPC5, AT4G34272, PSAO,
AT5G55670, WRKY2, AT3G29785, AT2G45540, SLY2, GRF6, AT1G45227, AT3G51700, ALDH11A3, SPL11, AT2G11600, RCK, bZIP7, AT2G43150, AT5G43066, AT4G05470, PME31, PERK11, AT1G11700, AT4G23770, RGE1, AT3G47800, TBL7, AT1G43690, AT1G09650,
AT4G23500, AT1G20823, AT3G29774, MIR166e, AT2G33006, AT1G05785, MPK7, AT4G36052, AT1G13880, AT5G02920, AT4G08028, BEH3, AT3G28923, AT1G32460, AtLEA4-1, AT3G42930, AT5G59360, AT1G76440, AT4G35680, AZI1, AT1G49832, ASP1, NAP1;4, AT2G36940, AT1G13130,
NTL8, MIR472, TBL27, AT3G60320, AGL48, BGLU43, AUF1, AT5G28085, AT4G21570, AT1G64065, NPR1, AT1G26790, GATA1, AT5G35610, AT5G46220, SAP10, AT2G28330, AT2G25520, TBL42, SLD1, AT3G32091, AT4G01090, AT4G16810, AT3G57900, CLE40,
MPK10, AT5G01890, AT3G47240, RHM3, AT5G27230, SPO11-2, AT3G42466, FLC, CYCD1;1, AT1G50000, RFC3, AT5G12450, AT1G03730, BIM1, AT3G47965, JAL34, AT1G12030, AT3G21540, AT5G36300, AT4G30990, TCP4, AT5G45990, AT4G11800, AT5G36090, AT2G45870,
BGAL15, CSN5A, AT3G05990, AT5G28960, TOC159, AT3G18450, AT3G23270, AT5G64730, AT5G61530, GRF13, AT5G22480, BGLU27, AT2G27940, AT5G14690, TCP12, AT5G02090, HB24, WRKY38, AOP2, AT3G55430, AT5G12100, AT5G65590, AT1G62770, AT2G04050, AT2G41820,
STS, KASI, AT2G37880, AT4G31441, PHB1, emb1187, AT3G25480, MIR166g, BR6OX2, GONST2, RID2, TUB8, AT4G27560, AT3G44710, AT3G48070, ICK6, AT5G63710, AT1G77682, P4H5, AT3G26605, AT2G18530, OFP7, AT4G17810, AT2G24615, AT2G34186,
GLR2.4, AT5G46080, AT5G46710, AT5G27920, AT5G14520, AT4G01490, AT2G07240, WRKY14, AT1G02210, AT1G51350, AT4G39360, AT5G28550, AT2G07540, AT5G20820, AT1G61600, AT4G13230, GPX2, WOX5, PUM11, AT5G42655, AT1G15090, CYCD4;1, AT3G26470, PDF2, AT5G45500,
AT1G21975, BUBR1, AT4G28840, AT2G18490, AT5G43830, AT3G31430, AT5G31314, GA1, AT3G27400, WNK2, ACS9, AT1G74205, AT4G10970, PEX5, AT1G75260, ASG8, AT2G03030, AT3G29630, SQE3, BBX15, AT1G67350, AT2G26750, AT5G64030, AT4G23370, AT1G68730,
AT3G27470, AT5G46990, SUS3, RLK902, ACS2, AT1G27250, AT2G15930, AT2G42040, AT5G22170, AT1G70860, NAC004, AT2G04930, AT1G42450, AT4G08053, AT4G21240, AT5G36080, AT3G58020, MGT10, AT5G24735, CYP87A2, AT1G44120, AT4G40050, OEP80, CIPK17, AT1G35745,
AT4G15860, GRF4, AT1G64880, AT1G49715, DGL1, NFC5, AT4G12426, ARFB1B, HHP1, RIE1, AT1G71910, AT2G42485, AAP3, AT5G41400, AT3G42770, AT1G58090, AT5G51180, AT2G31110, AT2G44670, ETR1, AT1G53040, AT3G49055, AT4G11790, ZFP3, AT1G05660,
AT1G36510, AT4G10845, AT3G29420, AT1G78250, ARF4, AT5G59110, ATTPS6, AT2G10256, AT3G60245, MIR167a, AT4G19370, AT5G63520, AT1G05930, AT2G16930, AT2G13142, AT1G35510, AT5G35615, AT1G13607, AT2G19970, AT4G30020, AT1G21300, CW9, AT3G63020, AT5G29807, AT4G37710,
SS4, MEF9, PEP7, SAMDC, RTL2, AT3G47341, AT5G29562, CPK18, AT5G34930, SFP1, AT4G16180, AGL86, GSTL3, TOPP4, AT3G23620, AT3G22220, AT3G25182, AT5G53144, AT5G14350, AT5G56480, CRK, AT1G37035, AT1G16940, AT3G46270, PIN7,
STM, AT5G22850, AT3G44510, RPN1A, AT5G37473, AT3G57120, AT5G42110, AT5G55530, AT3G50590, CLO4, AGL104, AT1G54955, AT4G17453, AT1G31540, MORF6, AT3G17190, GATL2, MIND, GATA9, AT2G24748, AT5G51260, TPX2, OEP7, AT3G29210, AT2G37950,
TOE2, MIR396b, AT5G34864, NPSN13, AT1G14590, DTX35, AT5G45410, AT1G12540, AT3G20340, RPE, AT4G06551, FRO8, AT4G10700, AT2G36220, AT5G16590, AT2G06560, CYP702A7P, AT2G15440, AT1G21000, AT1G53050, AT4G02580, AT1G53400, AT2G28053, AT5G22760, CYP71B32,
CYP71B18, AT2G34250, LCR45, AT3G30187, AT3G15530, AT5G38320, GLK2, UMAMIT31, AT3G24750, AT4G06648, AT3G55665, AT3G49350, AT1G08240, AT5G43420, AT3G60590, AT5G38275, BAG1, AT4G15061, AT3G44090, AT1G15370, AT3G29180, MBR1, AT3G29265, NAC097, AT3G60660,
TBL5, CYCJ18, AT1G44020, ZAT, AT5G18230, CYP97B3, QRT2, AT3G29620, AT4G09670, AT5G44170, PDE331, AT2G18690, AT1G30190, AT3G24790, AT1G37007, AT2G29780, AT3G28310, AT5G44568, AT3G44175, MYB111, AT5G51410, AT3G22920, CML30, AT1G36732, AT3G44970,
BGAL3, LCR72, AT3G20898, AT4G13320, AT2G23270, AT3G25080, AT5G46130, AT1G10410, AT5G41761, AT2G01690, WOX12, CLE22, AT3G16060, AT5G23830, AT1G16950, AT4G37880, MYB40, AT5G24200, SYTD, TBL11, AT5G44270, LBD29, CYP705A1, AT4G08869, GAUT12,
EXP3, GGP3, AMT1;2, AT2G27780, PIL2, PHS1, AT1G58590, AUG6, AT3G42470, AT2G10555, AT4G04310, AT4G10720, AT2G14950, IP5PII, AT1G73325, AGO5, ASY3, AT2G42030, GIK
